Regulator: HOXC11 (homeobox C11)
Species: Homo sapiens
Database: RegNetwork

Targets (2):
- S100B (S100 calcium binding protein B)
- LCT (lactase)
